# Gzmk effector cells, Colon

Organism: Homo sapiens
Source: singleCellBase
Tissue: Colon

Markers, PMID 32747828 (1):
- TNF (tumor necrosis factor)

Papers: Single-cell atlas of colonic CD8+ T cells in ulcerative colitis
